Gene list: GTEx Heart 20-29 vs 50-59
Species: Homo sapiens
Database: Enrichr library GTEx Aging Signatures 2021
Set type: genes differentially expressed between older and younger samples
Resource: https://gtexportal.org/

Up-regulated or higher (250):
CTAGE8, LOC101928304, TBC1D3D, DBH-AS1, PPDPFL, LINC01239, SULT1C5P, LRP1B, EPO, HBZ, CHRNE, LINC00398, PCSK1N, NAT8B, FAM81B, CXCL14, ADH4, ZSCAN4, FGL1, RTL3, NCR3, TCEAL2, KCNK17, CPEB1-AS1, EGFR-AS1,
FGG, NTNG1, CP, BMP10, LINC02345, VWDE, CSP2, PRELP, FAM133A, CPLX3, HTR2B, HCN1, COMP, LINC02511, LINC01168, TMEM92-AS1, SLC5A10, LINC01748, DMBT1, IGFN1, PALM3, CDO1, APOA2, TRHDE, CLPS,
LINC01060, TSPAN8, OR2W3, IGFBPL1, FOXP4-AS1, EDA2R, PDIA2, FAM216B, PCDH10, CHMP1B2P, PACRG-AS1, FGB, FMO3, LINC00664, GDF3, LOC100421508, MTDHP3, GATA3-AS1, TRIM10, C8B, DIO3OS, LOC646588, KCNJ3, H2BC7, CYP26A1,
AJAP1, OIT3, MCF2, HNRNPA1P70, FAM163B, LINC00632, FKBP6, FABP2, LINC00648, VIT, DNASE1L3, PTPRQ, SYNPR, LOC100131939, BPIFB2, KCNT2, PKHD1L1, SLC9C2, SPRR3, LOC112267859, GOLGA7B, SNORD14E, HBM, FGFBP2, CRACD,
PKD1L3, PCDHA5, LINC00484, LMO3, CCL14, NPIPB6, PURPL, HAPLN1, PCDHAC2, APOC3, LOC101929331, LINC01447, PAX3, DLX6, LIPH, PTCHD4, CNTFR-AS1, PRM1, GBX1, GSG1L, RHBDL3, SERPINI2, LINC02547, TTR, DLX5,
PRSS1, PRMT8, PRUNE2, IGSF1, NPY1R, NMRAL2P, TMEM191B, GDF15, BPIFB4, FGA, HBQ1, LNCTAM34A, PNLIP, LINC02388, ANKRD20A17P, FCN2, REN, APOH, SFRP5, LOC644135, MCHR1, SERPINC1, ANKRD45, SLN, ADAMTSL2,
FAM225B, H3C13, NRG1, LINC02268, NTS, FAM225A, CALHM1, SEC24AP1, CYP4F30P, EZHIP, FAM181B, ATP1B4, CRISP2, SPATA8, SMLR1, CYP4F62P, FGF22, EMX2OS, PROK1, LOC101926964, AQP6, WDR64, CYP4F29P, LMAN1L, CNTFR,
FRMPD2, RN7SKP239, XG, STRA6, GRXCR2, GTF2A1L, KRT4, ESM1, KRT13, NXNL1, RPS18P14, TNN, AMY2A, PCDHA2, SOST, DBX2, DNAH11, LOC339260, ASS1P10, STAB2, MTHFD2P1, TMEM132E, POU6F2, NAMA, ALB,
ALAS2, LINC00906, AQP2, LINC01267, CCL16, ADH1B, PHF21B, LPAR4, NCBP2L, SSTR5-AS1, LINC00517, COL24A1, ADRB3, C17orf107, AMBP, AGXT, H2BC18, LACTB2-AS1, KCTD4, AHSP, APOBEC3H, CCL28, FGF23, EPHA6, ZFY-AS1,
SLC5A12, TPRG1LP1, LINC01987, ORM1, HMGA2-AS1, NXF3, FAM138B, NR1H4, LINC01013, VGLL2, FOXO6-AS1, PRL, LINC00310, GSTA1, SHD, OCA2, SHOX2, LINC01914, FZD10-AS1, RPL29P1, PNLDC1, ADH1A, LOC440895, LINC02544, DPEP1

Down-regulated or lower (250):
GBE1, TECRL, DLGAP1, LOC392787, LPCAT3, ANKRD1, PTPRH, RN7SL81P, GATD3, GDA, SLC22A7, RAD9B, ECEL1, FHL1, GNL2P1, HECW1, CYCSP3, IL24, SMYD1, CFL2, NSG1, SLC6A10P, LINC01224, XIRP1, GAP43,
RPL10P7, UPK1B, TUBA3D, LIF, MMP24, SLC16A12-AS1, ADIPOQ, IRX4, LINGO2, KRT32, P2RX5, NIBAN1, RPRM, TYRP1, RPL5P9, FAM9C, ACTN2, ABTB3, HAND1, SH3GL2, MOXD1, ATP5F1CP1, ANKRD2, VHRT, PBK,
SMIM22, FGF16, LINC00880, KRT8P10, GABBR2, NRAP, STRIP2, NOTUM, SLC38A8, FGF7P6, C19orf81, PRG4, PCDH20, WWC1, LOC100420707, LOC107986412, SERPINB2, CPN2, PDLIM5, EIF4A1P4, SLC6A20, NXPH4, PHACTR1, HRH2, HMOX1,
CCL7, NAMPT, SIAH3, CDIN1, TNC, LOC401957, EDARADD, STYXL2, CHAC2, CCR2, LINC01629, CERNA3, AKAP6, IL1R2, CXADR, VTN, DLK1, SLC16A1, CHRNB4, XIRP2, PCP2, RHOH, KCNS2, LNCOG, RPL9P16,
OPN5, PKIB, RPSAP12, LOC107985433, SF3A3P1, KRT8P45, GRM1, DPP4-DT, NAMPTP1, ETNPPL, PCDH7, LINC01798, NPPC, CFTR, ERICH5, LINC02254, RN7SL487P, SGPP2, GAL, MYL2, ST8SIA2, DPP4, FCMR, FLNC, CASQ1,
ELF3, FGF5, CDCA2, LPL, FLJ42393, STMN2, KLHL41, DRC1, GJD2, SLC6A17, APOBEC2, CCL18, RPSAP47, DUSP13B, RNU4-2, HERC2P5, E2F8, CGA, CFAP95, TUBA3E, LAMP3, SLC34A2, BEST3, NMUR2, DOCK7-DT,
FREM2, TUBA1C, NLRP2, KRT8P11, CWH43, GPS2P1, LRRC38, TRIM72, CNGA1, MOG, LINC02015, KRT8P3, SERTM1, CAPN6, FCRLA, GABRA1, CPA4, SVOP, PITX3, LSAMP, PTX3, ZNF878, CUX2, TBX10, AREG,
NDRG4, PRRG3, ASB12, SLC25A48, BCLAF1P2, IGSF23, CHRNB2, DPP3P2, ACTA1, SH2D5, ANKRD18A, CAVIN4, RPL34P31, CTNND2, IPO8P1, EIF2S3B, CCDC177, MET, SYNGR3, LRRC8E, HTR3A, HOPX, LPAR5, CPXM1, SMYD2,
ADAM12, SNAP91, CCL22, DNAJA4, SYT1, SEL1L2, HSPB7, LOC100418723, CHRNA1, POPDC1, ALX4, GUCA1C, C4orf50, LINC00707, PPP2R2C, SACK1B, EREG, TLK2P1, KAT7P1, RAB15, CDH8, GABRA4, PTPRN, ATP1B1, ATP5F1AP2,
NPPB, DEPDC4, LIPG, TNFRSF11B, C4orf54, NKAIN1, LOC101927911, DAW1, SLAMF9, TUBAP2, PSMD2P1, QRFPR, METTL21EP, SPMIP1, CXCR5, LINC02269, MYPN, MAP1LC3B2, ADM2, CPVL, CSRP3, TMC3, EPPK1, KCNK10, MELTF
